Organism: Sus scrofa
Source: Gene Ontology annotations
Aspect: biological process
Evidence codes: IBA biological aspect of ancestor; IEA electronic annotation

Genes annotated directly (3):
- XDH (xanthine dehydrogenase): involved in, IEA
- GDA: involved in, IEA; IBA
- URAD (ureidoimidazoline (2-oxo-4-hydroxy-4-carboxy-5-) decarboxylase): involved in, IEA

GO term: guanine catabolic process
The chemical reactions and pathways resulting in the breakdown of guanine, 2-amino-6-hydroxypurine, a purine that is one of the five main bases found in nucleic acids and a component of a number of phosphorylated guanosine derivatives whose metabolic or regulatory functions are important.
Identifier: GO:0006147
Synonyms: guanine breakdown; guanine catabolism; guanine degradation
Parent terms: is a purine nucleobase catabolic process; is a guanine metabolic process
